Organism: Homo sapiens
Source: Probes & Drugs

Targets (12):
- SLC22A8 (solute carrier family 22 member 8): cellular pActivity 5.04
- SLCO1B1 (solute carrier organic anion transporter family member 1B1): inhibitor; biochemical pActivity 7.22; cellular pActivity 7.34
- ABCC1 (ATP binding cassette subfamily C member 1 (ABCC1 blood group)): cellular pActivity 6.35
- FBXO3 (F-box protein 3): biochemical pActivity 4.75
- SLCO1A1: cellular pActivity 5.89
- ESR2 (estrogen receptor 2): agonist
- SLCO1C1 (solute carrier organic anion transporter family member 1C1): cellular pActivity 4.28
- ABCC4 (ATP binding cassette subfamily C member 4 (PEL blood group)): cellular pActivity 4.18
- SLC22A20P (solute carrier family 22 member 20, pseudogene): cellular pActivity 4.24
- STS (steroid sulfatase): biochemical pActivity 4.22; cellular pActivity 5.12
- ESR1 (estrogen receptor 1): agonist; drug target
- CYP3A4 (cytochrome P450 family 3 subfamily A member 4): biochemical pActivity 4.4

Compound: Estrone sulfate
